Organism: Homo sapiens
Source: Enrichr library PheWeb 2019
Set type: genes mapped to variants associated with a trait
Resource: http://pheweb.sph.umich.edu/

Genes (17):
- TNIP1 (TNFAIP3 interacting protein 1)
- TNFRSF19 (TNF receptor superfamily member 19)
- SLF1 (SMC5/6 complex localization factor 1)
- SREK1 (splicing regulatory glutamic acid and lysine rich protein 1)
- OR2D2 (olfactory receptor family 2 subfamily D member 2)
- FGF14 (fibroblast growth factor 14)
- SOX5 (SRY-box transcription factor 5)
- IRX3 (iroquois homeobox 3)
- OR2D3 (olfactory receptor family 2 subfamily D member 3)
- CDHR3 (cadherin related family member 3)
- TSPAN9 (tetraspanin 9)
- KIAA0825 (KIAA0825)
- COLEC11 (collectin subfamily member 11)
- TMEM132E (transmembrane protein 132E)
- RRAGC (Ras related GTP binding C)
- RASSF2 (Ras association domain family member 2)
- ZFAT (zinc finger and AT-hook domain containing)

Set: Other diseases of blood and blood-forming organs
